Organism: Homo sapiens
Source: DGIdb

Targets (5):
- GABRA1 (gamma-aminobutyric acid type A receptor subunit alpha1): agonist; GuideToPharmacology
- GABRA2 (gamma-aminobutyric acid type A receptor subunit alpha2): agonist; GuideToPharmacology
- GABRA3 (gamma-aminobutyric acid type A receptor subunit alpha3): agonist; GuideToPharmacology
- GABRA5 (gamma-aminobutyric acid type A receptor subunit alpha5): agonist; GuideToPharmacology
- GABRA6 (gamma-aminobutyric acid type A receptor subunit alpha6): agonist; GuideToPharmacology

Compound: CGS8216
